GO term: protein localization to cilium
Species: Sus scrofa
Database: Gene Ontology annotations
Description: A process in which a protein is transported to, or maintained in, a location within a cilium.
Identifier: GO:0061512
Parent terms: is a protein localization to organelle
Child terms with annotated genes: protein localization to non-motile cilium (12); protein localization to motile cilium (3); protein localization to ciliary membrane (8); protein localization to ciliary inversin compartment (1); protein localization to ciliary transition zone (6)
Aspect: biological process
Evidence codes: IBA biological aspect of ancestor; IEA electronic annotation; ISS sequence or structural similarity

Genes annotated directly (1):
- RAB11A (RAB11A, member RAS oncogene family): involved in, ISS; IEA

Genes annotated directly: involved in, IEA (12):
ASAP1, BBS4, BBS9, CEP78, DNAAF11, DRC4, IFT56, MICALL1, RAB11FIP3, RAB8A, SNX10, WDR35

Genes annotated directly: involved in, IBA; IEA (4):
- BBS1 (Bardet-Biedl syndrome 1)
- FAM149B1 (family with sequence similarity 149 member B1)
- IFT122 (intraflagellar transport 122)
- TTC21B (tetratricopeptide repeat domain 21B)

Genes annotated directly: involved in, IBA (7):
ARL6, IFT20, TTC21A, TUB, TULP1, TULP2, TULP3

Further genes annotated to more specific terms (21):
ARL3, INVS, EXOC7, ZDHHC3, MAPK15, ARL13A, CC2D2A, GPR45, PCARE, LOC102166225, RABEP1, BBIP1, ODAD4, ARRB2, TCTN1, TMEM107, TRIP11, TCTN2, WDR19, ARRB1, CFAP58
